type II oncostatin-M receptor complex
Rattus norvegicus, Gene Ontology annotations

A heterodimeric receptor for the cytokine LIF (leukemia inhibitory factor). In humans the receptor complex is made up of the gene products gp130 and LIFR.

Identifier: GO:0140370
Synonyms: leukemia inhibitory factor receptor complex
Parent terms: is a plasma membrane signaling receptor complex
Aspect: cellular component
Evidence codes: ISO sequence orthology

Genes annotated directly (2):
- Il6st (interleukin 6 cytokine family signal transducer): part of, ISO
- Lifr (LIF receptor subunit alpha): part of, ISO
